N-(Benzyl)-N'-[2-thiazolyl]thiourea
Homo sapiens, Probes & Drugs

Targets (6):
- RORC (RAR related orphan receptor C): biochemical pActivity 5.98
- ERVW-4 (endogenous retrovirus group W member 4): biochemical pActivity 5.92
- AMPC: biochemical pActivity 6.2
- TGR: biochemical pActivity 5.5
- FTL (ferritin light chain): biochemical pActivity 4.55
- FBXO3 (F-box protein 3): biochemical pActivity 4.9
